Organism: Homo sapiens
Source: miEAA, NPInter precursor

microRNAs (1):
hsa-mir-1260b

microRNA set: MRPL24
